retinitis pigmentosa 4
Homo sapiens, GenCC gene-disease validity submissions

Identifier: MONDO:0013395

Genes (1):
- RHO (rhodopsin): definitive (semidominant, Ambry Genetics); strong (autosomal dominant, Labcorp Genetics (formerly Invitae)) PMID:1301135 PMID:1833777; strong (autosomal recessive, Labcorp Genetics (formerly Invitae)) PMID:1303237 PMID:9892703; definitive (autosomal recessive, G2P) PMID:1303237 PMID:7987385; 3 more
